# cholesterol catabolic process (GO:0006707)

Organism: Mus musculus
Source: miEAA, GO Annotations indirect mature

microRNAs (8):
mmu-miR-124-3p mmu-miR-139-5p mmu-miR-142a-3p mmu-miR-301b-3p mmu-miR-3471 mmu-miR-3961 mmu-miR-5112 mmu-miR-582-3p
